Organism: Aspergillus nidulans FGSC A4
Source: Gene Ontology annotations
Aspect: molecular function
Evidence codes: IBA biological aspect of ancestor; IEA electronic annotation

Genes annotated directly (2):
- trm61 (tRNA 1-methyladenosine methyltransferase subunit GCD14): enables, IBA; IEA
- ANIA_03603: enables, IBA; IEA

GO term: tRNA (adenine(58)-N1)-methyltransferase activity
Catalysis of the reaction: adenosine(58) in tRNA + S-adenosyl-L-methionine = H+ + N(1)-methyladenosine(58) in tRNA + S-adenosyl-L-homocysteine.
Identifier: GO:0160107
Synonyms: tRNA (adenine(58)-N(1))-methyltransferase activity; tRNA (m(1)A(58)) methyltransferase; tRNA m(1)A(58) methyltransferase
Parent terms: is a tRNA (adenine) methyltransferase activity
